Transcription factor: ZBTB3 (zinc finger and BTB domain containing 3)
Species: Homo sapiens
Database: ChEA3 tissue library, cervix
Content: genes co-expressed with the factor in samples of this tissue

Co-expressed genes (300):
RBFOX3 RSKR IL12RB1 C16orf54 SLC29A4 SLC15A1 PARD6B HIF3A TRMT9B TNFRSF13C CCNDBP1 ZNF483 AICDA SHOX GPLD1 KLLN PLCE1 SLC60A2P1 GDPGP1 DPPA4 DRC8 TRIM72 CACNA1A DRAXIN KB-1980E6.2
CNDP1 RP5-994D16.11 RP11-15G8.1 ZNF285 ZNF397 DAW1 PDE11A HEPACAM MORN3 ELAPOR1 ZNF688 CABYR SYT14 CNR2 MMACHC SULT1A1 FGF18 RHD OR13C4 CSF2RA LRRC74B HP RP3-431P23.2 PCDH9 AC004062.2
AC005255.6 BMP15 KRTAP9-9 OR2AJ1 OR2M1P OR4D10 OR52S1P OR52Z1 OR5AS1 OR6Y1 REG1CP RP11-1081L13.5 RP11-432M8.20 RP11-736K12.1 RP11-74D3.2 RPL7AP72 AC079907.1 OR7E5P OR8X1P PPBPP1 RP1-276J11.3 RP11-453N3.7 RP11-757O6.7 RP11-962G15.2 RP11-98H4.1
RP4-562D20.2 SNX3P1Y YPEL5P3 ZNF114P1 ZNF646P1 RP11-719N22.1 RP11-813N20.2 RP11-93O17.2 SIGLEC31P RP11-696N14.3 ABHD17AP9 AGGF1P4 AL050303.12 AP006288.1 BNIP3P6 CH17-184J24.5 CH17-60O17.4 EI24P1 ELL2P4 FAM218BP FTLP16 GSTA12P GZMOP HNRNPDP2 JCHAINP1
IGLVIV-53 IL25 KIR3DL1 KRTAP10-11 KRTAP8-1 MARK2P10 MRPL57P6 MS4A13 MTCO3P41 MTND4LP31 MTND4P18 NANOGP3 OR4A5 OR4A50P OR4C13 OR4K5 OR4R2P OR51N1P OR52E1 OR5AK3P OR5D17P OR5I1 OR5M13P OR9K2 RARRES2P3
RARRES2P7 RP1-21P18.1 RP1-57E3.1 RP11-104C4.2 RP11-167P23.2 RP11-179G8.1 RP11-192B18.1 RP11-21C4.5 RP11-272M24.2 RP11-313I2.6 RP11-321E2.11 RP11-323K10.1 RP11-368M16.8 RP11-390F10.3 RP11-408E1.1 RP11-40H19.1 RP11-497J7.1 RP11-541H12.1 RP11-560L11.1 RP11-569H17.1 RP11-56P9.6 RP11-56P9.8 RP11-707M1.9 RP11-93B21.1 RP11-97F8.1
RP13-147D17.1 RP3-437C15.2 RP4-801G22.2 RP5-926E3.1 RP6-60B16.1 RPEP5 RPS14P7 TRAV8-7 TRIM51CP UBA52P9 UBE2V1P11 VN1R33P VN1R68P IGLV10-67 AC112220.2 AC135999.2 CRYGEP CTD-2020P22.1 CYP2C61P EEF1A1P37 FAM166AP5 FGFR3P1 FTH1P14 GPN3P1 HAUS1P3
HNRNPDLP1 IGLC4 KRTAP10-9 KRTAP27-1 LARP7P1 LCE3B LCE6A LRRC30 MAGEA13P MAGEB4 MED28P5 MTND6P13 NIP7P1 OR10G7 OR10J8P OR14A16 OR2AI1P OR4A15 OR4A43P OR4A9P OR4C2P OR4E2 OR51A3P OR51G1 OR56A3
OR5BN2P OR6C66P OR6K2 OR6K3 OR6K5P OR6R1P OR6U2P PRAMEF9 PRSS58 RAC1P8 RP1-52J10.9 RP11-102D18.1 RP11-1082I11.2 RP11-109E12.4 RP11-111A24.1 RP11-134C1.1 RP11-163O19.1 RP11-169E6.3 RP11-219H23.2 RP11-279O22.1 RP11-347H15.1 RP11-357E16.1 RP11-366M4.8 RP11-432M8.21 RP11-448N11.1
RP11-476I15.6 RP11-552J9.6 RP11-56P9.4 RP11-598D12.1 RP11-632K21.7 RP11-701P16.3 RP11-713P14.1 RP11-715G15.2 RP4-552O12.1 RP5-1136G13.1 SLC20A1P3 STARP1 TRIM60P16 USP17L12 USP17L19 WARS2P1 RP11-688D15.2 RP11-490D19.11 RP11-169K19.1 AC003958.6 AF146191.8 AQP7P5 CYCSP33 IGLVVI-25-1 MTND4LP20
RNF19BPY RP11-344N17.6 RP4-630C24.1 CTC-360J11.5 OR5M7P RP11-220H4.6 RP11-753E22.3 OR10G6 PTF1A OR4A13P FGF7P1 KRT19P6 OR4A11P OR4S1 PPP1R26P3 PUDPP1 RFC3P1 RP4-555N2.4 AC005008.3 OR7A11P OR7A18P OR8K5 RP1-139G21.4 RP11-208C17.4 RP11-266I3.7
RP11-428G5.6 RP11-74M13.3 RP11-983G14.2 RPL30P1 MTND2P18 OR5J1P RNASE12 RP11-505K1.1 AARS1P1 ABC12-47043100G14.2 ABC9-43961700F1.1 ABCB10P1 ABHD17AP8 AC002127.2 AC004386.3 AC004866.1 AC005042.1 AC005176.3 AC005357.1 AC005626.3 AC006070.12 AC006133.3 AC006133.7 AC006328.1 AC006335.10
